# te7 allelic

Organism: Homo sapiens
Source: Enrichr library Enrichr Users Contributed Lists 2020
Set type: gene lists contributed by users
Resource: https://maayanlab.cloud/Enrichr

Genes (29):
ANKRD27, B4GALNT3, CATSPER2, ELL3, GSDMA, HLA-DOB, HLA-DQA1, HLA-DQA2, HLA-DRB1, HLA-DRB3, HLA-DRB4, HLA-DRB5, IL18R1, ITIH4, LIME1, MRPS21, ORMDL3, POLI, PPP2R3C, PTGER4, RNF5, SERF2, SLFN12, SLFN12L, SLFN5,
SRP54, STAT2, VARS2, VIPR1
